CDC42SE1 (Homo sapiens): relations recorded in curated interaction databases

CDC42SE1 interacts with BTBD1 (IntAct/BioGRID) [PMID 28514442, 33961781]; CBX7 (BioGRID) [PMID 21282530]; CDC42 (IntAct/BioGRID/HPRD) [PMID 10816584, 20936779, 28514442, 33961781]; DAPK1 (IntAct/BioGRID) [PMID 29513927]; EIF5B (IntAct/BioGRID) [PMID 28514442, 33961781]; ELAVL1 (BioGRID) [PMID 19322201]; ENO1 (BioGRID) [PMID 22658674]; FHL2 (BioGRID) [PMID 33961781]; MIPEP (IntAct/BioGRID) [PMID 28514442, 33961781]; MOV10 (BioGRID) [PMID 22658674]; NXF1 (BioGRID) [PMID 22658674]; RAC1 (BioGRID/HPRD) [PMID 10816584]; RIGI (BioGRID) [PMID 32513696]; SNCA (BioGRID) [PMID 18541383]; YTHDC1 (BioGRID) [PMID 34048709]; ZRANB1 (BioGRID) [PMID 35944360].